Organism: Homo sapiens
Source: DSigDB
Evidence: PubChem bioassay activity

Targets (1):
- EHMT2 (euchromatic histone lysine methyltransferase 2): Potency 5.9728 uM

Compound: (aminooxy)acetic acid
